Aicardi-Goutieres syndrome
Homo sapiens, GenCC gene-disease validity submissions

Identifier: MONDO:0018866

Genes (9):
- IFIH1 (interferon induced with helicase C domain 1): supportive (autosomal dominant, Orphanet) PMID:24686847 PMID:24995871
- RNU7-1 (RNA, U7 small nuclear 1): supportive (autosomal dominant, Orphanet) PMID:33230297
- TREX1 (three prime repair exonuclease 1): supportive (autosomal dominant, Orphanet) PMID:16845398 PMID:17357087
- ADAR (adenosine deaminase RNA specific): supportive (autosomal dominant, Orphanet) PMID:20301648 PMID:23001123
- RNASEH2A (ribonuclease H2 subunit A): supportive (autosomal dominant, Orphanet) PMID:20301648
- LSM11 (LSM11, U7 small nuclear RNA associated): supportive (autosomal dominant, Orphanet) PMID:33230297
- RNASEH2B (ribonuclease H2 subunit B): supportive (autosomal dominant, Orphanet) PMID:20301648
- RNASEH2C (ribonuclease H2 subunit C): supportive (autosomal dominant, Orphanet) PMID:20301648
- SAMHD1 (SAM and HD domain containing deoxynucleoside triphosphate triphosphohydrolase 1): supportive (autosomal dominant, Orphanet) PMID:19525956 PMID:20301648
